Organism: Homo sapiens
Source: Harmonizome dataset Pathway Commons Protein-Protein Interactions
Set type: interacting protein
Association: protein-protein associations from low-throughput or high-throughput protein-protein interaction data
Measurement: association by data aggregation

Genes (47):
- B3GNT2 (UDP-GlcNAc:betaGal beta-1,3-N-acetylglucosaminyltransferase 2)
- B3GNT3 (UDP-GlcNAc:betaGal beta-1,3-N-acetylglucosaminyltransferase 3)
- B3GNT4 (UDP-GlcNAc:betaGal beta-1,3-N-acetylglucosaminyltransferase 4)
- B3GNT5 (UDP-GlcNAc:betaGal beta-1,3-N-acetylglucosaminyltransferase 5)
- B3GNT6 (UDP-GlcNAc:betaGal beta-1,3-N-acetylglucosaminyltransferase 6)
- B3GNT7 (UDP-GlcNAc:betaGal beta-1,3-N-acetylglucosaminyltransferase 7)
- B3GNT8 (UDP-GlcNAc:betaGal beta-1,3-N-acetylglucosaminyltransferase 8)
- B3GNT9 (UDP-GlcNAc:betaGal beta-1,3-N-acetylglucosaminyltransferase 9)
- B4GALT5 (beta-1,4-galactosyltransferase 5)
- B4GALT6 (beta-1,4-galactosyltransferase 6)
- C1GALT1 (core 1 synthase, glycoprotein-N-acetylgalactosamine 3-beta-galactosyltransferase 1)
- C1GALT1C1 (C1GALT1 specific chaperone 1)
- GALNT1 (polypeptide N-acetylgalactosaminyltransferase 1)
- GALNT10 (polypeptide N-acetylgalactosaminyltransferase 10)
- GALNT11 (polypeptide N-acetylgalactosaminyltransferase 11)
- GALNT12 (polypeptide N-acetylgalactosaminyltransferase 12)
- GALNT13 (polypeptide N-acetylgalactosaminyltransferase 13)
- GALNT14 (polypeptide N-acetylgalactosaminyltransferase 14)
- GALNT15 (polypeptide N-acetylgalactosaminyltransferase 15)
- GALNT16 (polypeptide N-acetylgalactosaminyltransferase 16)
- GALNT17 (polypeptide N-acetylgalactosaminyltransferase 17)
- GALNT18 (polypeptide N-acetylgalactosaminyltransferase 18)
- GALNT2 (polypeptide N-acetylgalactosaminyltransferase 2)
- GALNT3 (polypeptide N-acetylgalactosaminyltransferase 3)
- GALNT4 (polypeptide N-acetylgalactosaminyltransferase 4)
- GALNT5 (polypeptide N-acetylgalactosaminyltransferase 5)
- GALNT6 (polypeptide N-acetylgalactosaminyltransferase 6)
- GALNT7 (polypeptide N-acetylgalactosaminyltransferase 7)
- GALNT8 (polypeptide N-acetylgalactosaminyltransferase 8)
- GALNT9 (polypeptide N-acetylgalactosaminyltransferase 9)
- GALNTL5 (polypeptide N-acetylgalactosaminyltransferase like 5)
- GALNTL6 (polypeptide N-acetylgalactosaminyltransferase like 6)
- GCNT1 (glucosaminyl (N-acetyl) transferase 1)
- GCNT2P1 (GCNT2 pseudogene 1)
- GCNT3 (glucosaminyl (N-acetyl) transferase 3, mucin type)
- GCNT4 (glucosaminyl (N-acetyl) transferase 4)
- GCNT7 (glucosaminyl (N-acetyl) transferase family member 7)
- QTGAL (queuosine-tRNA galactosyltransferase)
- ST3GAL1 (ST3 beta-galactoside alpha-2,3-sialyltransferase 1)
- ST3GAL2 (ST3 beta-galactoside alpha-2,3-sialyltransferase 2)
- ST3GAL3 (ST3 beta-galactoside alpha-2,3-sialyltransferase 3)
- ST3GAL4 (ST3 beta-galactoside alpha-2,3-sialyltransferase 4)
- ST6GAL1 (ST6 beta-galactoside alpha-2,6-sialyltransferase 1)
- ST6GALNAC2 (ST6 N-acetylgalactosaminide alpha-2,6-sialyltransferase 2)
- ST6GALNAC3 (ST6 N-acetylgalactosaminide alpha-2,6-sialyltransferase 3)
- ST6GALNAC4 (ST6 N-acetylgalactosaminide alpha-2,6-sialyltransferase 4)
- TFF1 (trefoil factor 1)

Gene set: MUC6
mucin 6, oligomeric mucus/gel-forming. The MUC6 gene encodes gastric mucin, a secreted glycoprotein that plays an essential role in epithelial cytoprotection from acid, proteases, pathogenic microorganisms, and mechanical trauma in the gastrointestinal tract (summary by Toribara et al., 1993 [PubMed 7680650]).[supplied by OMIM, Dec 2010] (NCBI Entrez Gene Database, 4588)
Link: http://www.ncbi.nlm.nih.gov/gene/4588
